Organism: Xenopus tropicalis
Source: Alliance of Genome Resources disease annotations
Evidence codes: IEA electronic annotation

Associated genes (1):
- XB5763442 (provisional ortholog of chitinase acidic): marker via orthology, IEA based on Chia (Rno)

Further genes annotated to more specific terms (3):
cd274, mbl2, pdcd1

Disease: cryptococcosis
An opportunistic mycosis that results in fungal infection and has material basis in Cryptococcus neoformans or Cryptococcus gattii.
Identifier: DOID:12053
Synonyms: Busse-Buschke's disease; cryptococcal infection; cryptococcoses; European cryptococcosis; torula; Toruloses
Parent terms: is a fungal infectious disease; is a opportunistic mycosis
Child terms with annotated genes: cryptococcal meningitis (3)
